Organism: Homo sapiens
Source: GenCC gene-disease validity submissions

Genes (2):
- IGKC (immunoglobulin kappa constant): limited (autosomal recessive, ClinGen) PMID:815819 PMID:4117311; supportive (unknown, Orphanet); moderate (autosomal recessive, PanelApp Australia)
- IGHG2 (immunoglobulin heavy constant gamma 2 (G2m marker)): supportive (unknown, Orphanet) PMID:9449702

Disease: recurrent infections associated with rare immunoglobulin isotypes deficiency
Identifier: MONDO:0013576
